Organism: Mus musculus
Source: Rat Genome Database disease ontology annotations
Evidence codes: IAGP association of genotype and phenotype; IMP mutant phenotype; ISO sequence orthology

Genes annotated directly (37):
- Apc (APC, WNT signaling pathway regulator): ISO PMID:15447999
- Bcl2 (B cell leukemia/lymphoma 2): ISO from CTD PMID:16904648
- Cckar (cholecystokinin A receptor): ISO from CTD PMID:25025063
- Egfr (epidermal growth factor receptor): ISO from CTD PMID:24997986
- Erbb2 (erb-b2 receptor tyrosine kinase 2): ISO from CTD PMID:24997986
- Erbb3 (erb-b2 receptor tyrosine kinase 3): ISO from CTD PMID:24997986; ISO PMID:24997986
- Erbb4 (erb-b2 receptor tyrosine kinase 4): ISO from CTD PMID:24997986
- Ercc2 (excision repair cross-complementing rodent repair deficiency, complementation group 2): ISO PMID:21283657
- Fasl (Fas ligand): disease progression, ISO PMID:15968727
- Fgf2 (fibroblast growth factor 2): ISO PMID:11478488
- Fscn1 (fascin actin-bundling protein 1): severity, ISO PMID:19259612
- Gstp1 (glutathione S-transferase, pi 1): susceptibility, ISO PMID:16760134
- Hgf (hepatocyte growth factor): ISO PMID:15118756
- Il1b (interleukin 1 beta): susceptibility, ISO PMID:18940468
- Il4ra (interleukin 4 receptor, alpha): ISO PMID:18798553
- Keap1 (kelch-like ECH-associated protein 1): ISO from CTD PMID:18692501
- Kras (Kras proto-oncogene, GTPase): ISO from CTD PMID:24997986
- Met (met proto-oncogene, receptor tyrosine kinase): severity, ISO PMID:19956499
- Mgmt (O-6-methylguanine-DNA methyltransferase): disease progression, ISO PMID:18158568 | resistance, ISO PMID:18708406
- Mmp2 (matrix metallopeptidase 2): disease progression, ISO PMID:18665467
- Muc1 (mucin 1, transmembrane): severity, ISO PMID:10398137
- Muc16 (mucin 16): ISO PMID:17542293
- Muc2 (mucin 2): ISO PMID:15260848
- Muc4 (mucin 4): ISO PMID:18397823
- Muc5ac (mucin 5, subtypes A and C, tracheobronchial/gastric): ISO PMID:15260848
- Muc6 (mucin 6, gastric): ISO PMID:15260848
- Nat2 (N-acetyltransferase 2 (arylamine N-acetyltransferase)): susceptibility, ISO PMID:20972438
- Ncam1 (neural cell adhesion molecule 1): disease progression, ISO PMID:15100237
- Nos2 (nitric oxide synthase 2, inducible): ISO PMID:14704000; ISO PMID:14991947
- Nr1h2 (nuclear receptor subfamily 1, group H, member 2): IAGP PMID:20679224
- Ogg1 (8-oxoguanine DNA-glycosylase 1): susceptibility, ISO PMID:19266243; ISO PMID:20564624
- Ptgs2 (prostaglandin-endoperoxide synthase 2): IMP PMID:17575102; ISO PMID:19606394 | susceptibility, ISO PMID:19455278
- Runx3 (runt related transcription factor 3): ISO PMID:15471559
- Tgfb1 (transforming growth factor, beta 1): susceptibility, ISO PMID:18571008
- Thbs1 (thrombospondin 1): disease progression, ISO PMID:10427124
- Trp53 (transformation related protein 53): ISO from CTD PMID:24185509
- Uchl1 (ubiquitin carboxy-terminal hydrolase L1): ISO from CTD PMID:16965602

Further genes annotated to more specific terms (42):
Abo, Ace, Actr3, Antxr1, Apob, Apoe, Axin2, Birc3, Braf, Bub1b, Calr, Ccr5, Cdk1, Cfl1, Clptm1l, Ctnnb1, Cyp17a1, Cyp1a1, Ddr2, Dpyd, Egf, Gli1, Gpx3, Gstm1, Ifitm1,
Il10, Junb, Lrp1b, Mir155, Mtus1, Pik3ca, Ptch1, Rac1, Rbp4, Rictor, Smad4, Tert, Tgfa, Tjp1, Tymp, Ubr5, Xrcc1

Disease: Gallbladder Neoplasms
Tumors or cancer of the gallbladder.
Identifier: DOID:9000011
Synonyms: gallbladder neoplasm; tumor of the gallbladder
Parent terms: is a gallbladder disease; is a Gastrointestinal Neoplasms
Child terms with annotated genes: gallbladder cancer (46)
